# positive regulation of arachidonate secretion

Organism: Homo sapiens
Source: Gene Ontology annotations
Aspect: biological process
Evidence codes: IDA direct assay; IEA electronic annotation; ISS sequence or structural similarity

Any process that increases the rate, frequency, or extent of arachidonic acid secretion, the controlled release of arachidonic acid from a cell or a tissue.

Genes annotated directly (5):
- AVPR1B (arginine vasopressin receptor 1B): involved in, IDA PMID:9322919
- MIF (macrophage migration inhibitory factor): involved in, IEA
- NTSR1 (neurotensin receptor 1): involved in, IEA
- PLA2G10 (phospholipase A2 group X): involved in, IEA; ISS PMID:20844270
- PLA2R1 (phospholipase A2 receptor 1): involved in, ISS; IEA

Identifier: GO:0090238
Synonyms: positive regulation of arachidonic acid secretion
Parent terms: is a positive regulation of icosanoid secretion; is a regulation of arachidonate secretion
Regulates: positively regulates arachidonate secretion
